Organism: Homo sapiens
Source: Harmonizome dataset GO Biological Process Annotations 2015
Set type: biological process

Genes (10):
- AKT1 (AKT serine/threonine kinase 1)
- DAZAP1 (DAZ associated protein 1)
- NODAL (nodal growth differentiation factor)
- NR2F2 (nuclear receptor subfamily 2 group F member 2)
- PRDM1 (PR/SET domain 1)
- PRDX3 (peroxiredoxin 3)
- RXRA (retinoid X receptor alpha)
- RXRB (retinoid X receptor beta)
- STOX2 (storkhead box 2)
- TMED2 (transmembrane p24 trafficking protein 2)

Gene list: maternal placenta development
Maternally driven process whose specific outcome is the progression of the placenta over time, from its formation to the mature structure. The placenta is an organ of metabolic interchange between fetus and mother, partly of embryonic origin and partly of maternal origin. (Gene Ontology, GO_0001893)
Link: http://amigo.geneontology.org/amigo/term/GO:0001893
